Organism: Homo sapiens
Source: DSigDB
Evidence: ChEMBL activity

Targets (5):
- E2F1 (E2F transcription factor 1)
- HDAC4 (histone deacetylase 4)
- HDAC1 (histone deacetylase 1)
- HDAC6 (histone deacetylase 6)
- RB1 (RB transcriptional corepressor 1)

Compound: LARGAZOLE
